Salmeterol
Homo sapiens, DSigDB

Evidence: PubChem bioassay activity

Targets (8):
- APAF1 (apoptotic peptidase activating factor 1)
- AR (androgen receptor): Potency 29.8493 uM
- MAP4K2 (mitogen-activated protein kinase kinase kinase kinase 2)
- NPY1R (neuropeptide Y receptor Y1)
- NPY2R (neuropeptide Y receptor Y2)
- SLC12A5 (solute carrier family 12 member 5)
- SLC5A7 (solute carrier family 5 member 7)
- TDP1 (tyrosyl-DNA phosphodiesterase 1): Potency 9.4411 uM; Potency 18.8375 uM
